Organism: Bos taurus
Source: Gene Ontology annotations
Aspect: molecular function
Evidence codes: IEA electronic annotation

Genes annotated directly (1):
- MCL1 (MCL1 apoptosis regulator, BCL2 family member): enables, IEA

Further genes annotated to more specific terms (1):
BAX

GO term: BH domain binding
Binding to a Bcl-2 homology (BH) protein domain. Bcl-2-related proteins share homology in one to four conserved regions designated the Bcl-2 homology (BH) domains BH1, BH2, BH3 and BH4. These domains contribute at multiple levels to the function of these proteins in cell death and survival. Anti-apoptotic members of the Bcl-2 family have four BH domains (BH1-BH4). Pro-apoptotic members have fewer BH domains.
Identifier: GO:0051400
Synonyms: Bcl-2 homology domain binding
Parent terms: is a protein domain specific binding
Child terms with annotated genes: BH3 domain binding (1)
